PMC7327087-Data Sheet 1.DOCX-2-JUNB JUNB
Homo sapiens, Enrichr library Rummagene transcription factors

Study: PMC7327087
Set type: gene sets mined from supplementary tables of open-access papers
Resource: https://rummagene.com/

Genes (46):
RPLP2, SEC61B, RPS10, TOP2A, TPI1, IFITM3, TGFB1I1, IFITM2, PBK, SEC61G, RELN, SLC61A1, PLK2, NENF, TP53I11, BUB1B, TUBB3, MUC1, RPS5, CLDN11, B3GAT3, TNFRSF12A, PLK1, SPOCD1, DLGAP5,
GREM2, MYADM, ATP6V0B, LMOD1, SEMA7A, TUBB4B, EMILIN1, LGALS1, H3C13, TYMS, H3C14, TK1, DTL, SLC14A1, TUBA1C, CYB561A3, GSTP1, H3C15, IGFBP6, WDR83OS, ANO3
